Organism: Candida albicans SC5314
Source: Gene Ontology annotations
Aspect: biological process
Evidence codes: IBA biological aspect of ancestor

Genes annotated directly (1):
- CAALFM_C602560WA (uncharacterized protein): involved in, IBA

Further genes annotated to more specific terms (8):
TAL1 SOL3 RKI1 TKL1 CAALFM_C700150WA ZWF1 GND1 CAALFM_C209970CA

GO term: NADPH regeneration
A metabolic process that replenishes the cellular or compartmental pool of NADPH by transfer of reducing equivalents from a donor substrate to NADP+, independent of the route or compartment involved.
Identifier: GO:0006740
Synonyms: NADP (reduced) regeneration; NADPH replenishment; reduced NADP regeneration; reduced nicotinamide adenine dinucleotide phosphate regeneration
Parent terms: is a generation of precursor metabolites and energy; is a NADP+ metabolic process
Child terms with annotated genes: pentose-phosphate shunt (8); pentose-phosphate shunt, oxidative branch (4)
